# superoxide metabolic process

Organism: Schizosaccharomyces pombe
Source: Gene Ontology annotations
Aspect: biological process
Evidence codes: IEA electronic annotation

The chemical reactions and pathways involving superoxide, the superoxide anion O2- (superoxide free radical), or any compound containing this species.

Genes annotated directly: involved in, IEA (4):
- sod1 (superoxide dismutase Sod1)
- SPOM_SPBC3H7.04 (mitochondrial 37S ribosomal protein mS42)
- SPOM_SPBC16A3.14 (mitochondrial ribosomal protein subunit S26)
- sod2 (manganese superoxide dismutase)

Further genes annotated to more specific terms (3):
- grx2 (glutaredoxin Grx2)
- gst3 (glutathione S-transferase Gst3)
- trr1 (thioredoxin reductase Trr1)

Identifier: GO:0006801
Synonyms: oxygen free radical metabolic process; oxygen free radical metabolism; superoxide free radical metabolic process; superoxide free radical metabolism; superoxide metabolism
Parent terms: is a reactive oxygen species metabolic process
Child terms with annotated genes: removal of superoxide radicals (7)
